# Atoh8 (atonal bHLH transcription factor 8)

Organism: Mus musculus
Source: DoRothEA, low-confidence levels D and E
Confidence scale: A (highest, curated) to E (lowest, predicted from motifs or co-expression)

Confidence E, positive mode of regulation (312):
Itpk1, Agtr1a, Tle2, 2300009A05Rik, Aox1, Fzd4, Tgfbr2, Cyp4b1, Ptprm, Cdh5, Arrdc2, Frmd6, Prelp, Pllp, Nuak1, Clec14a, Kif1c, St6galnac6, Klf13, Mxd4, Sgf29, Ushbp1, Gimap8, Arhgef17, Cdipt,
Cntfr, Medag, Kazald1, Slco2a1, Mgat1, Fabp4, Stard8, Tmtc1, Atp1a2, Serping1, Rasgrp2, Hspa12b, Sybu, Itgb4, Fam107a, Lmod1, Dtna, Jade1, D430019H16Rik, Dock11, Mid1ip1, Plpp1, Pxmp2, Nudt16l2, Calcoco2,
Hs1bp3, Samhd1, Smad6, Mmp28, Pparg, Apol11b, Celf2, Map3k6, Asb13, Gpihbp1, Notch3, Gimap6, Rps6ka2, Nfe2l1, Calhm2, Olfm1, Cbx7, Slc6a12, S1pr1, Igfbp6, Antxr2, Pth1r, Tle1, Chsy1, Nova2,
Hsd17b11, Aldh18a1, S1pr4, Gsn, Ccn2, Ramp2, Hapln2, Pecam1, Cspg4, Adcy2, Txnip, Erbb2, Mfng, Lama2, Sh2d4a, Oca2, Id1, Vamp5, Coro6, Tmem109, Phyhd1, Inhbb, Ctif, Sox13, Lcn10,
Fgr, Slc66a2, Hyal2, Hrct1, Radil, Pdk4, Adra1b, Zfp366, Hrc, Zbtb16, Sparcl1, Proser2, Bcat2, Agtr1b, Mfge8, Vwf, Armc12, Shank3, Axl, Tln2, Afap1l1, Hif3a, Clu, Hyal1, Apol10a,
Ptprb, Tspan4, H2aj, Galnt15, Klhl26, Adh1, Fxyd1, Rab34, Apol9b, Slc25a18, Nrg2, Clec4e, Bmp4, Tfpi, Timp4, Svep1, Srpx, Ripor3, Tbc1d16, Cldn5, Srgap2, Aldh3b1, Wasf3, Mpst, Cpm,
Cnr1, Selenoi, Inpp5k, Hars1, Gpx3, Chst3, Tsc22d3, Cd300lg, Ip6k3, Gimap1, Jade2, Tns2, Foxc2, Parvb, Acvrl1, Rasl12, Apol11a, Vit, Rapgef3, Ephb6, Irak3, Efhd1, Hip1, Fyn, Adra2c,
Apol10b, Nckipsd, Adra2b, Fgd5, Lrrc8a, Lmcd1, Galnt18, Gfod1, Rasl11a, Abca9, Rnase4, Avpr2, Lmo3, Cebpb, Acacb, Ckb, Fbxo31, Tent5b, Cmtm8, Zbtb7b, She, Rgcc, Phc2, Cdkn1c, Fhl5,
Zfp358, Ano2, Tmem50b, Nexn, Apol9a, Nkd1, C1qtnf1, Kcnb1, Ece1, Dock9, Acadl, Adamts15, Zcchc24, Eln, Ccn5, Ccdc68, Bmp6, Ggt5, Eml4, Vipr1, Ltbr, Prodh, Akt3, Lrp5, Adamts5,
Sorbs3, Nr2f2, Ccnd3, Itga10, Pnmt, Cyp2u1, Lgi4, Npr1, Srpx2, Klf15, Tox2, Sash1, Adgrf5, Tmem204, Slc16a12, Rph3al, Lims2, Nherf2, Tbc1d17, Lpar1, Lcn6, Lhx6, Map3k3, Syde1, Id3,
Pear1, Slco4a1, Bhlhe41, Ugp2, Irs2, Echdc3, Tinagl1, Fbln5, Nudt16, Rai2, Ptpru, Ahnak, Csrp1, Gtpbp6, Chst7, Hirip3, Grb10, Abtb1, Gins1, Wnt6, Grk5, Dennd3, Wasf2, Hs3st2, Gpr146,
Maf1, Wfs1, Pkdcc, Fstl3, Myrip, Ncam1, Git1, Fkbp5, Mocs1, Slc9d1, Cacna1h, Epas1, Kcnh4, Gata2, Tal1, Nnmt, Trabd2b, Sema3g, Hagh, Rilpl2, Pde2a, Filip1l, Mknk2, Dio3, Foxo1,
Serpinf1, Ccdc85a, Pik3r3, Foxp4, Lyve1, Sh3bp4, Mmrn2, Rpgr, Rras, Ntrk3, Etnk2, Rasl11b
